Gene set: positive regulation of hemopoiesis
Species: Homo sapiens
Database: Harmonizome dataset GO Biological Process Annotations 2015
Description: Any process that activates or increases the frequency, rate or extent of hemopoiesis. (Gene Ontology, GO_1903708)
Link: http://amigo.geneontology.org/amigo/term/GO:1903708
Set type: biological process

Genes (144):
ACIN1, ACVR1B, ACVR2A, ADA, ADAM8, ANKRD54, AP3B1, AP3D1, ARNT, ASXL2, ATP11C, ATP6AP1, ATXN1L, AXL, BAD, BTK, CA2, CARMIL2, CASP8, CCL19, CCR1, CD101, CD27, CD46, CD74,
CD80, CD83, CD86, CREB1, CSF1, CSF3, CTNNBIP1, DCSTAMP, EGR3, ETS1, FADD, FES, FLT3LG, FOS, FOXC1, FOXO3, FOXP3, GAS6, GATA1, GATA2, GATA3, GLI2, GLI3, GNAS, GPR68,
HAX1, HIF1A, HLA-G, HLX, HMGB2, HOXA5, ID2, IFNG, IHH, IKZF1, IL12A, IL12B, IL12RB1, IL15, IL17A, IL2, IL20, IL21, IL23A, IL23R, IL2RA, IL3, IL34, IL36B, IL36R,
IL4, IL4R, IL5, IL6, IL7, IL7R, INHBA, ISG15, ITPKB, JAG1, JUN, KDM1A, KITLG, KLF10, KMT2E, LCK, LEF1, LEP, LIF, MAPK14, MYB, N4BP2L2, NCKAP1L, NKAP, OCSTAMP,
OGT, PCID2, PDCD2, PF4, PNP, PPARGC1B, PPP2R3C, PRDM1, PRKCA, PRKCZ, RAB7B, RARA, RB1, RCOR1, RIPK1, RIPK2, RUNX1, SART1, SASH3, SCIN, SHH, SMAP1, SOCS5, STAT5A, STAT5B,
SYK, TAL1, TESC, TESPA1, TGFBR2, THPO, TMEM64, TNF, TNFSF11, TNFSF4, TNFSF9, TRAF6, VNN1, XBP1, ZAP70, ZBTB1, ZBTB16, ZBTB46, ZNF16
